Organism: Mus musculus
Source: Alliance of Genome Resources curated wild-type expression (part 2 of 4)
Aspect: anatomical structure
Further genes annotated only to more specific terms: 2035

Genes expressed here, continued:
- Dlx5: (TS22, RNA in situ) PMID:14681479; (TS27, RNA in situ) PMID:15618518; 1 more
- Dlx6: (TS21, RNA in situ) PMID:15618518; (TS22, RNA in situ) PMID:14681479
- Dmbx1: (TS27, RNA in situ) PMID:15618518
- Dmrta1: (TS21, RNA in situ) PMID:15618518
- Dmrta2: (TS22, RNA in situ) PMID:14681479
- Dnajb5: (TS23, RNA in situ) PMID:21267068
- Dnajb9 (DnaJ heat shock protein family (Hsp40) member B9): (TS22, RNA in situ) PMID:14681479
- Dnajc16: (TS22, RNA in situ) PMID:14681479
- Dnmt3l (DNA methyltransferase 3-like): (TS22, RNA in situ) PMID:14681479
- Dolpp1: (TS22, RNA in situ) PMID:14681479
- Donson: (TS22, RNA in situ) PMID:12466854
- Dop1b: (TS22, RNA in situ) PMID:12466854
- Dpf1: (TS21, RNA in situ) PMID:15618518
- Dpf2: (TS22, RNA in situ) PMID:14681479; (TS21, RNA in situ) PMID:15618518
- Dpf3: (TS27, RNA in situ) PMID:15618518
- Dpm1: (TS22, RNA in situ) PMID:14681479
- Dpysl2: (TS22, RNA in situ) PMID:14681479
- Dpysl3: (TS22, RNA in situ) PMID:14681479
- Dpysl4: (TS22, RNA in situ) PMID:14681479
- Drd1: (TS22, RNA in situ) PMID:14681479
- Drd2: (TS22, RNA in situ) PMID:14681479
- Drg1: (TS22, RNA in situ) PMID:14681479
- Drgx: (TS27, RNA in situ) PMID:15618518; (TS21, RNA in situ) PMID:15618518
- Dscam: (TS22, RNA in situ) PMID:12466854
- Dst: (TS22, RNA in situ) PMID:11514586
- Dtd1: (TS22, RNA in situ) PMID:14681479
- Dtx1: (TS22, RNA in situ) PMID:14681479; (TS22, RNA in situ) PMID:17953485
- Dusp1: (TS22, RNA in situ) PMID:14681479
- Dusp10: (TS22, RNA in situ) PMID:14681479
- Dusp14: (TS22, RNA in situ) PMID:14681479
- Dusp16: (TS22, RNA in situ) PMID:14681479
- Dusp22: (TS22, RNA in situ) PMID:14681479
- Dusp7: (TS22, RNA in situ) PMID:14681479
- Dusp9: (TS22, RNA in situ) PMID:14681479
- Dvl1: (TS20, RNA in situ) PMID:16487141
- Dyrk1a: (TS22, RNA in situ) PMID:12466854
- E2f3: (TS26, RNA in situ) PMID:9376316; (TS22, RNA in situ) PMID:9376316; 1 more
- E2f4: (TS22, RNA in situ) PMID:14681479
- E2f6: (TS22, RNA in situ) PMID:14681479
- E4f1: (TS22, RNA in situ) PMID:14681479
- Eaf2: (TS20, RNA in situ) PMID:14517999; (TS18, RNA in situ) PMID:14517999
- Ebf1: (TS27, RNA in situ) PMID:15618518; (TS21, RNA in situ) PMID:15618518; 1 more
- Ebf2: (TS21, RNA in situ) PMID:15618518
- Ebf3: (TS21, RNA in situ) PMID:15618518
- Ech1: (TS22, RNA in situ) PMID:14681479
- Echdc2: (TS22, RNA in situ) PMID:14681479
- Echs1: (TS22, RNA in situ) PMID:14681479
- Efna1 (ephrin A1): (TS22, RNA in situ) PMID:14681479
- Efna2: (TS22, RNA in situ) PMID:14681479
- Efna3: (TS22, RNA in situ) PMID:14681479
- Efna5: (TS22, RNA in situ) PMID:14681479
- Efnb1 (ephrin B1): (TS22, RNA in situ) PMID:14681479
- Efnb3: (TS22, RNA in situ) PMID:17953485
- Egr2: (TS19, knock-in reporter) PMID:7903221; (TS20, RNA in situ) PMID:2915691; 1 more
- Ehhadh: (TS22, RNA in situ) PMID:14681479
- Ehmt2: (TS22, RNA in situ) PMID:14681479
- Eif5: (TS21, RNA in situ) PMID:15618518
- Elf1: (TS22, RNA in situ) PMID:14681479; (TS21, RNA in situ) PMID:15618518; 1 more
- Elf2: (TS22, RNA in situ) PMID:14681479
- Elk1: (TS22, RNA in situ) PMID:14681479
- Elk3: (TS22, RNA in situ) PMID:14681479
- Elovl5 (ELOVL fatty acid elongase 5): (TS22, RNA in situ) PMID:14681479
- Elovl6: (TS22, RNA in situ) PMID:14681479
- Emx1: (TS27, RNA in situ) PMID:15618518; (TS21, RNA in situ) PMID:15618518
- Emx2: (TS27, RNA in situ) PMID:15618518
- Enc1: (TS22, RNA in situ) PMID:14681479
- Eno1: (TS22, RNA in situ) PMID:14681479; (TS22, RNA in situ) PMID:17626619
- Eno2: (TS22, RNA in situ) PMID:14681479; (TS22, RNA in situ) PMID:17626619
- Eno3: (TS22, RNA in situ) PMID:14681479; (TS22, RNA in situ) PMID:17626619
- Entpd1: (TS22, RNA in situ) PMID:14681479
- Entpd2: (TS22, RNA in situ) PMID:14681479
- Entpd3 (ectonucleoside triphosphate diphosphohydrolase 3): (TS22, RNA in situ) PMID:14681479
- Entpd4: (TS22, RNA in situ) PMID:14681479
- Entpd6: (TS22, RNA in situ) PMID:14681479
- Epha5: (TS17, RNA in situ) PMID:9221918; (TS20, RNA in situ) PMID:9221918; 3 more
- Epha7: (TS22, RNA in situ) PMID:14681479
- Epha8: (TS22, RNA in situ) PMID:14681479
- Ephb2: (TS22, RNA in situ) PMID:14681479; (TS20, immunohistochemistry) PMID:8134103; 2 more
- Ephb6: (TS22, RNA in situ) PMID:14681479
- Ephx1: (TS22, RNA in situ) PMID:14681479
- Eps15: (TS20, immunohistochemistry) PMID:10906484; (TS22, immunohistochemistry) PMID:10906484; 1 more
- Eps15l1: (TS20, immunohistochemistry) PMID:10906484; (TS22, immunohistochemistry) PMID:10906484
- Eps8l3: (TS22, RNA in situ) PMID:14681479
- Erf: (TS21, RNA in situ) PMID:15618518
- Erg: (TS22, RNA in situ) PMID:14681479
- Erh: (TS22, RNA in situ) PMID:14681479
- Esd: (TS22, RNA in situ) PMID:14681479
- Esr1: (TS22, RNA in situ) PMID:14681479; (TS21, RNA in situ) PMID:15618518; 1 more
- Esr2: (TS27, RNA in situ) PMID:15618518
- Esrra (estrogen related receptor, alpha): (TS21, RNA in situ) PMID:15618518
- Esrrg: (TS27, RNA in situ) PMID:15618518
- Esx1: (TS27, RNA in situ) PMID:15618518
- Esyt3: (TS17, knock-in reporter) PMID:25486202
- Etfa: (TS22, RNA in situ) PMID:14681479
- Etfdh: (TS22, RNA in situ) PMID:14681479
- Ets1: (TS21, RNA in situ) PMID:15618518; (TS22, RNA in situ) PMID:14681479; 1 more
- Etv1: (TS27, RNA in situ) PMID:15618518; (TS21, RNA in situ) PMID:15618518
- Etv3: (TS27, RNA in situ) PMID:15618518; (TS21, RNA in situ) PMID:15618518
- Etv5: (TS21, RNA in situ) PMID:15618518; (TS27, RNA in situ) PMID:15618518
- Etv6: (TS20, RNA in situ) PMID:9250681; (TS22, RNA in situ) PMID:14681479; 1 more
- Eva1c: (TS22, RNA in situ) PMID:12466854
- Evx1: (TS21, RNA in situ) PMID:15618518; (TS27, RNA in situ) PMID:15618518
- Evx2: (TS21, RNA in situ) PMID:15618518; (TS27, RNA in situ) PMID:15618518
- Exoc4: (TS23, RNA in situ) PMID:21267068
- Ext2 (exostosin glycosyltransferase 2): (TS22, RNA in situ) PMID:14681479
- Extl3: (TS22, RNA in situ) PMID:14681479
- Fabp3: (TS22, RNA in situ) PMID:14681479
- Fads1: (TS22, RNA in situ) PMID:14681479
- Fah: (TS22, RNA in situ) PMID:14681479
- Fam114a2: (TS22, RNA in situ) PMID:14681479
- Fam20c: (TS23, immunohistochemistry) PMID:20644212; (TS27, RNA in situ) PMID:20644212; 2 more
- Fars2: (TS22, RNA in situ) PMID:14681479
- Farsa: (TS22, RNA in situ) PMID:14681479
- Farsb: (TS22, RNA in situ) PMID:14681479
- Fasn: (TS22, RNA in situ) PMID:14681479
- Fblim1 (filamin binding LIM protein 1): (TS21, RNA in situ) PMID:15618518
- Fdft1: (TS22, RNA in situ) PMID:14681479
- Fdps: (TS22, RNA in situ) PMID:14681479
- Fev: (TS27, RNA in situ) PMID:15618518
- Fgd5: (TS21, RNA in situ) PMID:15618518
- Fgf1: (TS22, RNA in situ) PMID:16123981; (TS22, RNA in situ) PMID:14681479
- Fgf12: (TS22, RNA in situ) PMID:14681479
- Fgf13: (TS22, RNA in situ) PMID:14681479; (TS22, RNA in situ) PMID:16123981
- Fgf14: (TS22, RNA in situ) PMID:14681479; (TS22, RNA in situ) PMID:17953485
- Fgf18: (TS22, RNA in situ) PMID:14681479; (TS22, RNA in situ) PMID:16123981
- Fgf5: (TS22, RNA in situ) PMID:14681479; (TS22, RNA in situ) PMID:16123981
- Fgf9: (TS22, RNA in situ) PMID:10474167
- Fgfr1 (fibroblast growth factor receptor 1): (TS22, RNA in situ) PMID:14681479
- Fgfr2 (fibroblast growth factor receptor 2): (TS22, RNA in situ) PMID:14681479
- Fh1: (TS22, RNA in situ) PMID:14681479; (TS22, RNA in situ) PMID:17626619
- Fhl1: (TS22, RNA in situ) PMID:14681479
- Fkbp3: (TS22, RNA in situ) PMID:14681479
- Fli1: (TS22, RNA in situ) PMID:12466854
- Flot1: (TS22, RNA in situ) PMID:14681479
- Fosb: (TS27, RNA in situ) PMID:15618518
- Foxa1: (TS21, RNA in situ) PMID:15618518
- Foxa2: (TS21, RNA in situ) PMID:15618518; (TS27, RNA in situ) PMID:15618518
- Foxb1: (TS20, RNA in situ) PMID:9136764; (TS22, knock-in reporter) PMID:9136764; 1 more
- Foxb2: (TS22, RNA in situ) PMID:14681479
- Foxd1: (TS21, RNA in situ) PMID:15618518; (TS27, RNA in situ) PMID:15618518
- Foxd3: (TS21, RNA in situ) PMID:15618518; (TS22, RNA in situ) PMID:14681479; 1 more
- Foxd4: (TS21, RNA in situ) PMID:15618518; (TS27, RNA in situ) PMID:15618518
- Foxe3: (TS22, RNA in situ) PMID:14681479
- Foxg1: (TS27, RNA in situ) PMID:15618518; (TS21, RNA in situ) PMID:15618518
- Foxi1: (TS22, RNA in situ) PMID:14681479
- Foxj2: (TS22, RNA in situ) PMID:14681479
- Foxk1: (TS27, RNA in situ) PMID:15618518; (TS21, RNA in situ) PMID:15618518
- Foxk2: (TS21, RNA in situ) PMID:15618518
- Foxl1: (TS27, RNA in situ) PMID:15618518; (TS21, RNA in situ) PMID:15618518; 1 more
- Foxn3: (TS27, RNA in situ) PMID:15618518; (TS21, RNA in situ) PMID:15618518
- Foxo4: (TS27, RNA in situ) PMID:15618518
- Foxp4: (TS27, RNA in situ) PMID:15618518
- Foxq1 (forkhead box Q1): (TS27, RNA in situ) PMID:15618518; (TS21, RNA in situ) PMID:15618518
- Foxs1: (TS19, knock-in reporter) PMID:15872002
- Frat2: (TS22, RNA in situ) PMID:14681479
- Frs3: (TS19, RNA in situ) PMID:15094036
- Fubp3: (TS22, RNA in situ) PMID:14681479
- Fuca2: (TS22, RNA in situ) PMID:14681479
- Fyn: (TS22, RNA in situ) PMID:14681479
- Fzd3: (TS19, RNA in situ) PMID:18364260; (TS22, RNA in situ) PMID:14681479
- Fzd8: (TS19, RNA in situ) PMID:18364260; (TS22, RNA in situ) PMID:14681479; 1 more
- Gaa: (TS22, RNA in situ) PMID:14681479
- Gabpa: (TS27, RNA in situ) PMID:15618518; (TS22, RNA in situ) PMID:14681479; 2 more
- Gabrb1: (TS22, RNA in situ) PMID:14681479; (TS22, RNA in situ) PMID:17953485
- Gabrb2: (TS22, RNA in situ) PMID:17953485; (TS22, RNA in situ) PMID:14681479
- Gad2: (TS22, RNA in situ) PMID:17953485; (TS22, RNA in situ) PMID:14681479
- Gadd45g: (TS22, RNA in situ) PMID:14681479; (TS16, RNA in situ) PMID:35320729; 1 more
- Gale: (TS22, RNA in situ) PMID:14681479
- Galk2: (TS22, RNA in situ) PMID:14681479
- Galnt13: (TS22, RNA in situ) PMID:14681479
- Galnt14: (TS22, RNA in situ) PMID:14681479
- Galnt17: (TS22, RNA in situ) PMID:14681479
- Galnt18: (TS22, RNA in situ) PMID:14681479
- Galnt9: (TS22, RNA in situ) PMID:14681479
- Gan: (TS22, RNA in situ) PMID:14681479
- Ganab: (TS22, RNA in situ) PMID:14681479
- Gap43: (TS21, immunohistochemistry) PMID:12106019; (TS17, RNA in situ) PMID:12106019; 2 more
- Gapdh (glyceraldehyde-3-phosphate dehydrogenase): (TS22, RNA in situ) PMID:14681479; (TS22, RNA in situ) PMID:17626619
- Gars1: (TS22, RNA in situ) PMID:14681479
- Gart: (TS22, RNA in situ) PMID:12466854; (TS22, RNA in situ) PMID:14681479
- Gas5: (TS22, RNA in situ) PMID:14681479
- Gata1: (TS22, RNA in situ) PMID:14681479
- Gata2: (TS22, RNA in situ) PMID:14681479; (TS21, RNA in situ) PMID:15618518; 1 more
- Gata3: (TS19, immunohistochemistry) PMID:11793341; (TS22, RNA in situ) PMID:14681479; 1 more
- Gba1: (TS22, RNA in situ) PMID:14681479
- Gbgt1: (TS22, RNA in situ) PMID:14681479
- Gbx2 (gastrulation brain homeobox 2): (TS21, RNA in situ) PMID:15618518; (TS27, RNA in situ) PMID:15618518
- Gcat: (TS22, RNA in situ) PMID:14681479
- Gch1: (TS22, RNA in situ) PMID:14681479
- Gck: (TS22, RNA in situ) PMID:17626619
- Gcnt1: (TS22, RNA in situ) PMID:14681479
- Gcnt2: (TS22, RNA in situ) PMID:14681479
- Gcsh: (TS22, RNA in situ) PMID:14681479
- Gdi2: (TS22, RNA in situ) PMID:14681479
- Get1 (guided entry of tail-anchored proteins factor 1): (TS22, RNA in situ) PMID:12466854
- Gfap: (TS22, RNA in situ) PMID:14681479
- Gfi1 (growth factor independent 1 transcription repressor): (TS20, RNA in situ) PMID:12441305
- Ggt6 (gamma-glutamyltransferase 6): (TS22, RNA in situ) PMID:14681479
- Ggt7: (TS22, RNA in situ) PMID:14681479
- Ghitm: (TS22, RNA in situ) PMID:14681479
- Ghrh: (TS22, RNA in situ) PMID:14681479
- Ghrl: (TS22, RNA in situ) PMID:14681479
- Gja1: (TS22, RNA in situ) PMID:14681479
- Glb1: (TS22, RNA in situ) PMID:14681479
- Glis1: (TS21, RNA in situ) PMID:15618518
- Glrb: (TS22, RNA in situ) PMID:14681479
- Glrx2: (TS22, RNA in situ) PMID:14681479
- Gls: (TS22, RNA in situ) PMID:14681479
- Glud1: (TS22, RNA in situ) PMID:14681479
- Glul: (TS22, RNA in situ) PMID:14681479
- Gm20186 (predicted gene, 20186): (TS22, RNA in situ) PMID:14681479
- Gmppb: (TS22, RNA in situ) PMID:14681479
- Gmpr: (TS22, RNA in situ) PMID:14681479
- Gmpr2: (TS22, RNA in situ) PMID:14681479
- Gmps: (TS22, RNA in situ) PMID:14681479
- Gnai2: (TS22, RNA in situ) PMID:14681479
- Gnao1: (TS22, RNA in situ) PMID:14681479
- Gnpat: (TS22, RNA in situ) PMID:14681479
- Golga4: (TS22, RNA in situ) PMID:14681479
- Got1: (TS22, RNA in situ) PMID:14681479
- Got2: (TS22, RNA in situ) PMID:14681479
- Gpam: (TS22, RNA in situ) PMID:14681479
- Gpd1: (TS22, RNA in situ) PMID:14681479
- Gpd1l: (TS22, RNA in situ) PMID:14681479
- Gpd2: (TS22, RNA in situ) PMID:14681479
- Gpi1: (TS22, RNA in situ) PMID:14681479; (TS22, RNA in situ) PMID:17626619
- Gpr101: (TS22, RNA in situ) PMID:14681479
- Gpr88: (TS22, RNA in situ) PMID:14681479
- Gprin1: (TS18, RNA in situ) PMID:18729205; (TS16, RNA in situ) PMID:18729205; 3 more
- Gpx1: (TS22, RNA in situ) PMID:14681479
- Gpx3: (TS22, RNA in situ) PMID:14681479
- Gpx4: (TS22, RNA in situ) PMID:14681479
- Gpx6: (TS22, RNA in situ) PMID:14681479
- Gpx8 (glutathione peroxidase 8 (putative)): (TS22, RNA in situ) PMID:14681479
- Grb2: (TS24, RNA in situ) PMID:7689150
- Grhl1: (TS21, RNA in situ) PMID:15618518
- Grik1: (TS22, RNA in situ) PMID:14681479
- Grin1: (TS22, RNA in situ) PMID:14681479; (TS22, RNA in situ) PMID:17953485
- Grm3: (TS22, RNA in situ) PMID:17953485; (TS22, RNA in situ) PMID:14681479
- Gsn: (TS22, RNA in situ) PMID:14681479
- Gss: (TS22, RNA in situ) PMID:14681479
- Gsta4: (TS22, RNA in situ) PMID:14681479
- Gstm2: (TS22, RNA in situ) PMID:14681479
- Gstm5: (TS22, RNA in situ) PMID:14681479
- Gsto1: (TS22, RNA in situ) PMID:14681479
- Gstp1: (TS22, RNA in situ) PMID:14681479
- Gstt1: (TS22, RNA in situ) PMID:14681479
- Gstz1: (TS22, RNA in situ) PMID:14681479
- Gsx1: (TS21, RNA in situ) PMID:15618518; (TS27, RNA in situ) PMID:15618518
- Gtf2e1: (TS22, RNA in situ) PMID:14681479
- Gtf2h2: (TS22, RNA in situ) PMID:14681479
- Gtf2i: (TS27, RNA in situ) PMID:15618518
- Gtf3c2: (TS22, RNA in situ) PMID:14681479
- Gucy1a1: (TS22, RNA in situ) PMID:14681479
- Gucy1a2 (guanylate cyclase 1, soluble, alpha 2): (TS22, RNA in situ) PMID:14681479
- Guk1: (TS22, RNA in situ) PMID:14681479
- Gyg1: (TS22, RNA in situ) PMID:14681479
- Gys1: (TS22, RNA in situ) PMID:14681479
- H2bc4: (TS22, RNA in situ) PMID:14681479
- Hadha: (TS22, RNA in situ) PMID:14681479
- Hagh: (TS22, RNA in situ) PMID:14681479
- Haghl: (TS22, RNA in situ) PMID:14681479
- Hand1: (TS22, RNA in situ) PMID:14681479
- Hap1: (TS22, RNA in situ) PMID:14681479
- Hars1: (TS22, RNA in situ) PMID:14681479
- Hdac2 (histone deacetylase 2): (TS21, RNA in situ) PMID:15618518; (TS27, RNA in situ) PMID:15618518
- Hecw1: (TS22, RNA in situ) PMID:14681479
- Hepacam (hepatocyte cell adhesion molecule): (TS22, RNA in situ) PMID:14681479; (TS22, RNA in situ) PMID:17953485
- Hes1: (TS24, RNA in situ) PMID:8892234; (TS27, RNA in situ) PMID:15618518
- Hes3: (TS22, RNA in situ) PMID:14681479
- Hes6: (TS16, RNA in situ) PMID:35320729; (TS22, RNA in situ) PMID:10906477; 1 more
- Hes7: (TS27, RNA in situ) PMID:15618518
- Hey2: (TS17, RNA in situ) PMID:10415358; (TS19, RNA in situ) PMID:10415358
- Hgd: (TS22, RNA in situ) PMID:14681479
- Hhex: (TS21, RNA in situ) PMID:15618518; (TS27, RNA in situ) PMID:15618518
- Hinfp: (TS21, RNA in situ) PMID:15618518
- Hipk2: (TS22, RNA in situ) PMID:14681479
- Hivep1: (TS21, RNA in situ) PMID:15618518
- Hk1: (TS22, RNA in situ) PMID:14681479; (TS22, RNA in situ) PMID:17626619
- Hk2: (TS22, RNA in situ) PMID:14681479; (TS22, RNA in situ) PMID:17626619
- Hk3: (TS22, RNA in situ) PMID:17626619
- Hmg20a: (TS27, RNA in situ) PMID:15618518; (TS21, RNA in situ) PMID:15618518
- Hmgb1: (TS27, RNA in situ) PMID:15618518
- Hmgb3: (TS27, RNA in situ) PMID:15618518
- Hmgcll1: (TS22, RNA in situ) PMID:14681479
- Hmgcr: (TS19, RNA in situ) PMID:12829805; (TS22, RNA in situ) PMID:12829805
- Hmgcs1: (TS22, RNA in situ) PMID:14681479
- Hmgcs2: (TS22, RNA in situ) PMID:14681479
- Hmgn1 (high mobility group nucleosomal binding domain 1): (TS22, RNA in situ) PMID:12466854
- Hmox2: (TS22, RNA in situ) PMID:14681479
- Hmx1 (H6 homeobox 1): (TS21, RNA in situ) PMID:15618518; (TS27, RNA in situ) PMID:15618518; 1 more
- Hnf1b: (TS27, RNA in situ) PMID:15618518
- Hnf4a: (TS22, RNA in situ) PMID:14681479
- Hnf4g: (TS21, RNA in situ) PMID:15618518
- Hnrnpdl: (TS22, RNA in situ) PMID:14681479
- Homer1: (TS22, RNA in situ) PMID:14681479
- Hoxa11: (TS21, RNA in situ) PMID:15618518
- Hoxa13: (TS21, RNA in situ) PMID:15618518
- Hoxa7: (TS27, RNA in situ) PMID:15618518; (TS21, RNA in situ) PMID:15618518
- Hoxa9 (homeobox A9): (TS27, RNA in situ) PMID:15618518; (TS21, RNA in situ) PMID:15618518
- Hoxb1 (homeobox B1): (TS21, RNA in situ) PMID:15618518
- Hoxb2: (TS21, RNA in situ) PMID:15618518
- Hoxb3: (TS21, RNA in situ) PMID:15618518; (TS27, RNA in situ) PMID:15618518
- Hoxb4: (TS22, RNA in situ) PMID:14681479
- Hoxb5 (homeobox B5): (TS21, RNA in situ) PMID:15618518; (TS27, RNA in situ) PMID:15618518
- Hoxb6: (TS21, RNA in situ) PMID:15618518; (TS27, RNA in situ) PMID:15618518
- Hoxb7: (TS21, RNA in situ) PMID:15618518; (TS27, RNA in situ) PMID:15618518
- Hoxb8: (TS21, RNA in situ) PMID:15618518
- Hoxc8: (TS22, RNA in situ) PMID:14681479
- Hoxd1: (TS21, RNA in situ) PMID:15618518; (TS27, RNA in situ) PMID:15618518
- Hoxd11: (TS22, RNA in situ) PMID:14681479; (TS21, RNA in situ) PMID:15618518
- Hoxd3: (TS21, RNA in situ) PMID:15618518
- Hoxd4: (TS21, RNA in situ) PMID:15618518
- Hoxd8: (TS21, RNA in situ) PMID:15618518
- Hpgds: (TS22, RNA in situ) PMID:14681479
- Hprt1 (hypoxanthine phosphoribosyltransferase 1): (TS22, RNA in situ) PMID:14681479
- Hs3st1: (TS22, RNA in situ) PMID:14681479
- Hs3st2: (TS22, RNA in situ) PMID:14681479
- Hs3st6: (TS22, RNA in situ) PMID:14681479
- Hs6st1: (TS22, RNA in situ) PMID:14681479
- Hs6st3 (heparan sulfate 6-O-sulfotransferase 3): (TS22, RNA in situ) PMID:14681479
- Hsd11b1: (TS22, RNA in situ) PMID:14681479
- Hsd17b10: (TS22, RNA in situ) PMID:14681479
- Hsd17b12: (TS22, RNA in situ) PMID:14681479
- Hsd17b7: (TS22, RNA in situ) PMID:14681479; (TS22, RNA in situ) PMID:12829805; 1 more
- Hsd3b1: (TS22, RNA in situ) PMID:14681479
- Hsd3b4: (TS22, RNA in situ) PMID:14681479
- Hsd3b6: (TS22, RNA in situ) PMID:14681479
- Hsd3b8: (TS22, RNA in situ) PMID:14681479
- Hsd3b9: (TS22, RNA in situ) PMID:14681479
- Hsp90aa1: (TS20, immunohistochemistry) PMID:12136260; (TS19, immunohistochemistry) PMID:12136260; 1 more
- Hspb7: (TS22, RNA in situ) PMID:14681479
- Hspb8: (TS22, RNA in situ) PMID:14681479; (TS23, RNA in situ) PMID:22213583
- Hunk: (TS22, RNA in situ) PMID:12466854
- Iars1: (TS22, RNA in situ) PMID:14681479
- Iars2: (TS22, RNA in situ) PMID:14681479
- Icmt: (TS22, RNA in situ) PMID:14681479
- Id2: (TS27, RNA in situ) PMID:15618518; (TS21, RNA in situ) PMID:15618518
- Id4: (TS21, RNA in situ) PMID:15618518
- Ide: (TS22, RNA in situ) PMID:14681479
- Idh1 (isocitrate dehydrogenase 1 (NADP+), soluble): (TS22, RNA in situ) PMID:14681479
- Idh2: (TS22, RNA in situ) PMID:17626619
- Idh3a: (TS22, RNA in situ) PMID:17626619; (TS22, RNA in situ) PMID:14681479
- Idh3b: (TS22, RNA in situ) PMID:17626619; (TS22, RNA in situ) PMID:14681479
- Idh3g: (TS22, RNA in situ) PMID:17626619; (TS22, RNA in situ) PMID:14681479
- Idi1: (TS22, RNA in situ) PMID:14681479
- Ifit1 (interferon-induced protein with tetratricopeptide repeats 1): (TS22, RNA in situ) PMID:14681479
- Ifit3: (TS22, RNA in situ) PMID:14681479
- Ifnar1: (TS22, RNA in situ) PMID:12466854; (TS22, RNA in situ) PMID:14681479
- Ifnar2: (TS22, RNA in situ) PMID:12466854
- Ifngr2: (TS22, RNA in situ) PMID:12466854; (TS22, RNA in situ) PMID:14681479
- Igf1: (TS22, RNA in situ) PMID:14681479
- Igf2: (TS22, RNA in situ) PMID:14681479
- Igfbpl1: (TS22, RNA in situ) PMID:17953485; (TS22, RNA in situ) PMID:14681479
- Igsf9: (TS17, RNA in situ) PMID:11991715
- Il10rb: (TS22, RNA in situ) PMID:12466854; (TS22, RNA in situ) PMID:14681479
- Impa1: (TS22, RNA in situ) PMID:14681479
- Impa2 (inositol monophosphatase 2): (TS22, RNA in situ) PMID:14681479
- Ina: (TS28, RNA in situ) PMID:7720210
- Inmt: (TS22, RNA in situ) PMID:14681479
- Inpp1: (TS22, RNA in situ) PMID:14681479
- Inpp4a (inositol polyphosphate-4-phosphatase, type I): (TS22, RNA in situ) PMID:14681479
- Inpp5a (inositol polyphosphate-5-phosphatase A): (TS22, RNA in situ) PMID:14681479
- Inpp5d: (TS22, RNA in situ) PMID:14681479
- Inpp5e (inositol polyphosphate-5-phosphatase E): (TS22, RNA in situ) PMID:14681479
- Inpp5j: (TS22, RNA in situ) PMID:14681479
- Insc (INSC spindle orientation adaptor protein): (TS17, RNA in situ) PMID:16301171; (TS20, immunohistochemistry) PMID:16301171
- Insm1: (TS16, immunohistochemistry) PMID:35320729
- Ip6k1: (TS22, RNA in situ) PMID:14681479
- Ip6k2: (TS22, RNA in situ) PMID:14681479
- Ippk: (TS22, RNA in situ) PMID:14681479
- Ireb2: (TS22, RNA in situ) PMID:14681479
- Irx1: (TS27, RNA in situ) PMID:15618518; (TS21, RNA in situ) PMID:15618518
- Irx4: (TS21, RNA in situ) PMID:15618518; (TS27, RNA in situ) PMID:15618518
- Isl1: (TS22, RNA in situ) PMID:14522873; (TS22, RNA in situ) PMID:14681479; 10 more
- Isl2: (TS27, RNA in situ) PMID:15618518; (TS21, RNA in situ) PMID:15618518
- Islr2: (TS17, RNA in situ) PMID:18848646; (TS22, RNA in situ) PMID:14681479
- Itga3: (TS22, RNA in situ) PMID:14681479
- Itga4: (TS22, RNA in situ) PMID:14681479
- Itpa: (TS22, RNA in situ) PMID:14681479
- Itpk1: (TS22, RNA in situ) PMID:14681479
- Itsn1: (TS22, RNA in situ) PMID:14681479; (TS22, RNA in situ) PMID:12466854
- Jag2: (TS20, RNA in situ) PMID:9486542
- Jarid2: (TS22, RNA in situ) PMID:14681479
- Jun: (TS22, RNA in situ) PMID:14681479
- Jund (jun D proto-oncogene, AP-1 transcription factor subunit): (TS22, RNA in situ) PMID:14681479
- Kars1: (TS22, RNA in situ) PMID:14681479
- Kat2a: (TS27, RNA in situ) PMID:15618518; (TS21, RNA in situ) PMID:15618518
- Kat5: (TS16, RNA in situ) PMID:17517537
- Kat8: (TS16, RNA in situ) PMID:17517537
- Kbtbd3: (TS27, RNA in situ) PMID:15618518
- Kcna1: (TS22, RNA in situ) PMID:9671659; (TS25, RNA in situ) PMID:9671659
- Kcne5 (potassium voltage-gated channel subfamily E regulatory subunit 5): (TS20, RNA in situ) PMID:10493825
- Kcnn4 (potassium intermediate/small conductance calcium-activated channel, subfamily N, member 4): (TS22, RNA in situ) PMID:14681479
- Kdm1b: (TS22, RNA in situ) PMID:14681479
- Kdm4a: (TS21, RNA in situ) PMID:15618518
- Kdm4b: (TS21, RNA in situ) PMID:15618518
- Kdm5b: (TS21, RNA in situ) PMID:15618518
- Kif11 (kinesin family member 11): (TS22, RNA in situ) PMID:14681479
- Kif5a: (TS22, RNA in situ) PMID:14681479
- Kif5b: (TS22, RNA in situ) PMID:14681479
- Kifc2: (TS22, RNA in situ) PMID:14681479
- Kit: (TS22, RNA in situ) PMID:14681479; (TS25, RNA in situ) PMID:1714375; 3 more
- Kitl: (TS23, RNA in situ) PMID:1811937; (TS25, RNA in situ) PMID:1714375; 2 more
- Klf12: (TS27, RNA in situ) PMID:15618518
- Klf6: (TS21, RNA in situ) PMID:15618518
- Klf7: (TS27, RNA in situ) PMID:15618518; (TS21, RNA in situ) PMID:15618518
- Klhl5: (TS21, RNA in situ) PMID:15618518
- Kmt2b: (TS22, RNA in situ) PMID:14681479
- Kmt2e: (TS22, RNA in situ) PMID:14681479
- Kpna2: (TS22, RNA in situ) PMID:14681479
- Kpna4: (TS22, RNA in situ) PMID:14681479
- Krabd3: (TS27, RNA in situ) PMID:15618518
- Krtap11-1: (TS22, RNA in situ) PMID:12466854
- Kyat1: (TS22, RNA in situ) PMID:14681479
- L1cam: (TS22, RNA in situ) PMID:14681479
- L3mbtl1: (TS22, RNA in situ) PMID:14681479
- Lalba: (TS22, RNA in situ) PMID:14681479
- Lamc1: (TS22, RNA in situ) PMID:14681479
- Lancl1: (TS22, RNA in situ) PMID:14681479
- Lap3: (TS22, RNA in situ) PMID:14681479
- Lars1: (TS22, RNA in situ) PMID:14681479
- Lasp1: (TS27, RNA in situ) PMID:15618518; (TS21, RNA in situ) PMID:15618518
- Lcor: (TS21, RNA in situ) PMID:15618518
- Ldb1: (TS21, RNA in situ) PMID:15618518; (TS27, RNA in situ) PMID:15618518; 1 more
- Ldb3: (TS22, RNA in situ) PMID:14681479
- Ldha: (TS22, RNA in situ) PMID:14681479
- Leng9: (TS23, RNA in situ) PMID:21267068
- Lgi4: (TS17, knock-in reporter) PMID:21068328
- Lhx2: (TS22, RNA in situ) PMID:14681479; (TS22, RNA in situ) PMID:17953485
- Lhx3: (TS22, RNA in situ) PMID:14681479
- Lhx5 (LIM homeobox protein 5): (TS27, RNA in situ) PMID:15618518; (TS21, RNA in situ) PMID:15618518
- Lhx6: (TS21, RNA in situ) PMID:15618518

Structure: cranial ganglion
Identifier: EMAPA:16659
Parent terms: is a central nervous system ganglion
Child terms with annotated genes: facio-acoustic ganglion complex (31); glossopharyngeal ganglion (1586); glossopharyngeal-vagus ganglion complex (3); trigeminal ganglion (2415); vagus ganglion (1191); acoustic ganglion (153); facial ganglion (1350); vestibulo-cochlear ganglion complex (14); vestibulo-cochlear ganglion (1240)
